segmentation
Homo sapiens, Gene Ontology annotations

The regionalization process that divides an organism or part of an organism into a series of semi-repetitive parts, or segments, often arranged along a longitudinal axis.

Identifier: GO:0035282
Parent terms: is a regionalization
Child terms with annotated genes: somitogenesis (19); blastoderm segmentation (21); segment specification (11); central nervous system segmentation (1); trunk segmentation (3)
Aspect: biological process
Evidence codes: IEA electronic annotation

Genes annotated directly (1):
- DVL2 (dishevelled segment polarity protein 2): involved in, IEA

Further genes annotated to more specific terms (48):
BASP1, BMI1, COBL, CRB2, CRIPTO, DCANP1, DLL1, FOXB1, FOXC1, FOXC2, FZD5, HES5, HOXD8, IRX1, IRX2, IRX3, LFNG, MESP1, MESP2, MTF2, NEUROG1, NKX3-1, NRP1, NRP2, OSR1,
PLD6, PLXNA2, PPP2R3A, RIPPLY1, RIPPLY2, SEMA3C, SEMA3F, TAF10, TASOR, TBX18, TBX3, TBXT, TCAP, TDRD1, TDRD5, TDRD6, TDRD7, TDRKH, TIFAB, TIGD5, WNT5A, WT1, ZIC3
